Organism: Homo sapiens
Source: Harmonizome dataset TargetScan Predicted Conserved microRNA Targets
Set type: microRNA
Association: target gene-microRNA associations predicted using conserved miRNA seed sequences
Measurement: association by computational motif search

Genes (1181):
CHMP1B, TMEM165, MARK1, SLC25A37, ITSN1, RPS6KB1, HOXD1, DNAJC13, APOO, NEK7, CDON, IPO8, AFG3L2, MED8, FLT1, PALS1, ZFP82, ZFP36L2, MUC22, NUDT12, YLPM1, CPNE2, YTHDC2, LYRM1, ATM,
E2F5, PI4K2B, GSE1, PDCD6IP, SYNPR, RALGAPB, TNFRSF11B, RLF, NKAIN2, TRIM2, BLOC1S6, TRAK1, TMEM131, FHDC1, PRDM4, SAMHD1, ZFP62, OTOGL, PPIP5K2, CLASP1, ETV6, HSP90B1, BHLHE40, PNISR, GPR137C,
SPRY4, SIK3, SRSF7, SLC4A10, RBBP7, SIN3B, HCN1, ZNF571, IL2, C2orf69, NLN, PROX1, TBC1D24, ZNF527, ADCY1, RAB27B, HMBS, ZFP14, CBX4, CNKSR3, KLHL2, ZNF136, HEMGN, BAG4, EXOSC3,
ACAP2, ZNF568, ZNF562, ZFP36L1, ZNF699, POLQ, PAX9, OSBPL3, ZNF800, TMF1, SERPINE1, FGD4, TENT4B, ESM1, C2CD5, OTUD4, NCOA2, IPMK, ADARB1, BRWD1, LRRC32, AP1S3, CBFA2T3, KLHL29, ST8SIA4,
TXNDC15, TXNDC12, GAD2, MPP7, DNAJA4, MYO1E, PARM1, ADAMTSL1, CBLB, KLF15, FIGN, HOXC8, PRKCD, CLVS1, BEND3, CAMKK1, NR6A1, CDYL, VHL, TNF, KIAA1549L, TIMP3, USP33, CCNK, NPEPPS,
TRIM71, RNF34, BMP3, LMBRD2, ABI3BP, TGFBRAP1, PRTG, EPC2, PPARA, LCLAT1, TOM1L1, INO80D, JAZF1, BAZ2B, SLC2A3, SEMA4G, LNPK, PHACTR4, UNC5A, SLA, USP9Y, CBX7, ZNF781, KANK1, IGSF11,
PUM1, PPP1R12B, TMEM87B, TBC1D4, SEC24C, RFTN2, TNS3, TNS1, KMT2A, CCL8, CPT1A, ZBTB43, PPFIA1, FNBP4, LOX, LRBA, EIF4A2, S1PR1, CAPRIN2, SH2B3, USP42, ANO1, RNF144B, EPB41L3, SIPA1L2,
SSX2IP, EED, RNF125, KLF6, BRD1, PITPNB, LIN28A, RAD21, CDC14B, DCAF16, TOGARAM1, EN2, NOVA1, UBP1, DHX57, ARHGEF3, RNF13, ZNF780A, MVB12B, HOXA11, TRNP1, NPTXR, BCL2L11, KATNBL1, HS6ST1,
MIDEAS, BAIAP2, RORA, MAGOHB, NWD2, MBTPS2, FAM3C, ADAMTS5, MIER3, CCNT2, CNOT1, PHTF2, METAP1, ABI1, KCNA1, TMEM94, RBM26, PLCL2, DORIP1, ABTB2, PDXDC1, MKRN1, TADA2B, PAWR, PTPN9,
INPP5E, ZNF563, LGALSL, ZFAND6, GCC2, SPECC1L, SIRT1, COL16A1, ZNF439, ING5, CAPRIN1, RNMT, MTMR10, GPSM1, MED26, EVI2A, TCERG1, USF3, UBE3C, SYNC, ZMYND11, SLC7A6OS, GPD2, SFMBT1, LMO3,
MBLAC2, PPP3R1, CLIP1, ADGRB3, GATA6, USP47, ACSL1, HEY2, HOXA1, IL1A, FHIP1B, POM121, FBXO34, SLC7A2, MCC, GPD1L, TGFBR1, SLC16A6, TTC39B, POM121C, RLIG1, PKNOX2, ZNF594, CREBRF, DDX3X,
TBC1D1, SRPK2, ARNT2, PIK3C2A, KCNH1, MAP2K1, CDC73, TRARG1, PKP2, SLC26A4, WDR82, PLEK, C6orf62, CCNG1, SOCS4, FAM13B, SCN9A, PDAP1, PHLDA1, HS3ST3A1, ZNF654, IGF2BP2, GRM5, RASSF1, TSC22D2,
RSPO2, PLEKHJ1, G3BP2, AKAP7, MECP2, CDC42BPA, MTF2, SUDS3, BTBD3, NR1D2, ADARB2, SCD, TMEM64, GPBP1, WDR20, BIRC6, PGAP1, GSKIP, ZNF814, ATP11C, GOT2, DDIT4, ZDHHC3, PTGR2, ANKRD33B,
DCLK1, ANKRD13C, SLITRK1, CARD11, PPP1R3B, SLC19A2, SLC35E1, ANKRD44, PBX3, MTURN, ZNF345, CD69, ATP1B1, TCF7L2, KALRN, SLC26A9, AAK1, ATP2B1, TNPO1, CNTN4, LPCAT1, CYP26B1, AKIRIN1, TBPL1, NEURL1B,
KCNH8, CTDSPL, ADAMTS18, AFTPH, DPYSL2, UBE2B, LEMD3, STC2, SPP1, LMO1, CD4, PRKCE, SLC7A11, LIF, PAM, PLAU, ACVR2B, CDH8, WHAMM, ACVR1C, ENPP1, ARL5A, SLF2, SEMA3B, SLC12A5,
SLC18B1, ZNF449, DIP2B, RABGEF1, MAMDC2, RNF145, RAB3IP, GLIS3, PCDHB6, MADD, ZIC3, DEPTOR, FHIP1A, CEP135, RNF182, TBC1D9, KCNQ5, ZIC2, LRRN1, CLMN, YWHAG, RECK, GRK2, CCNJ, PDE5A,
IPPK, PIAS3, RALA, DERL1, MB21D2, ATP2A2, TUSC3, MFSD6, ARHGEF7, ZNF780B, ZNF280D, PDPK1, CDKL2, DPY19L2, PCSK1, RBM25, NIPAL4, KRAS, MME, HMGB2, GREM1, RPS6KA3, PPP2R3A, RASSF10, ZNF468,
DMXL2, MIGA2, MOSPD1, PLEKHA3, PHACTR2, ADAM11, C3orf62, DOCK7, INO80, PALM2AKAP2, PDGFRA, PTBP2, SLC66A2, BRAP, ZBTB34, EIF2AK1, DNAJC3, TMEM196, CALM1, ZC3H6, SMAD7, SOWAHA, VAX1, WDFY3, CECR2,
SMCO1, ATXN7, CNTNAP2, ECT2L, LRP12, CALCR, HCN2, TOR1AIP2, CCN1, ENTPD6, CSNK1G1, RIN2, MAPT, FBXO41, SFRP4, SPIRE1, XPO7, PBX1, GABRA1, KMT2C, DENND5B, OSBPL8, MYBL1, ERI1, KCNMA1,
MBOAT1, TBCEL, XIAP, NSG1, FNDC3A, HAUS3, HECA, GOLGA1, ITGA3, IQCJ-SCHIP1, SCHIP1, KCNA4, CBLL1, CRISPLD1, MAPK1, CAMK2G, TMEM132D, GNG2, JCAD, PAFAH1B1, DAZAP2, PRIMA1, UBR2, IQSEC2, SLC10A7,
PACS2, KPNB1, CD163, RAB11A, PRKN, ZSWIM1, TBL1XR1, CDS2, THBS4, PHOX2B, FAM135A, RAP1B, NFATC2IP, GALNT16, FBXL17, ARSJ, MEF2A, DCBLD2, E2F7, SOX6, ELAVL4, CUL5, GLS, MTMR9, CREBZF,
FOXK1, MKLN1, SLC25A4, ZNF83, GRB10, TUBB, ZNF704, APBA1, CHD9, LARP4, BACH2, KREMEN1, ATP2B3, PRRC2C, MEGF10, PABIR2, TMEM178B, FOS, KIF3B, DNAJC21, TMX3, MEST, DYRK2, WSB1, WNK1,
NOL8, LCORL, ATP8A1, RUNX1, TOX, METAP2, TAF9B, BCLAF1, NUCKS1, CA5B, EPHA5, FBXO45, MAP3K10, STK10, RP2, EPS15, GID4, HEPHL1, DUSP10, TENT5C, DNAJC5, TMEM9B, SEMA3C, C1GALT1, NIPBL,
TMEM132B, MBOAT2, MLF1, RASSF8, ETNK1, DOCK4, ZCCHC3, ZZZ3, SLC9A6, TMEM47, CHIC1, CAMSAP1, CTTNBP2NL, NAALADL2, YTHDF2, NFAT5, TXK, GRM7, STC1, LBR, CLCC1, COMMD6, UBN2, PCDHAC2, PCDHAC1,
HS6ST3, TRAK2, PCDHA10, PCDHA11, PCDHA12, PCDHA13, CDH13, CBFA2T2, HEXIM1, SRSF5, AKAP6, PCDHA2, PCDHA3, PCDHA1, PCDHA6, PCDHA7, PCDHA4, PCDHA5, PCDHA8, PCDHA9, CDX2, RPS6KC1, BMPR2, PAPOLG, ILF3,
NOTCH2, SLC38A2, ZFP30, SECISBP2, ZBTB33, GRIA2, AFAP1, QKI, ELAVL2, TGIF2, CD2AP, JARID2, KBTBD7, MYCBP2, SFR1, CAMTA2, POC1B-GALNT4, FOXP1, SNN, GALNT4, C6orf89, SUSD6, TNFAIP1, RNF41, ADO,
RYR3, RCOR1, SETX, CARM1, HSPA5, KLHL42, SF1, DNAJB1, MNX1, IRS2, ZDHHC7, PKNOX1, GAS7, MIP, MINAR1, DUSP5, NPTN, EMX2, DEK, GRM1, RALGAPA2, PJA2, ZNF200, AP1AR, MAP1B,
USP15, EPHA4, TMCC1, B4GALT1, GDPD1, EN1, MAP3K2, ATXN3, SEPTIN11, RORB, TRPM3, NAB1, FAM171A1, AP1G1, CSNK1G3, PIK3R3, SPAG9, ATMIN, YY1, SRF, ATP2B2, ANAPC16, APH1B, CNR1, USP6NL,
EGR2, MAB21L2, NRXN1, TMEM71, UBE2W, TSGA10, AHNAK, ANXA11, THBS2, ADCY9, ZNF652, RBM22, STIM2, ANP32A, TNP1, PEAK1, AGFG1, LGI2, ATP8B1, PRICKLE2, LRRC8D, CCDC92, LIN28B, SRGAP1, DDX3Y,
VCAN, KLF3, HYOU1, GLCCI1, SEPTIN3, TANC2, ARID2, ARL1, SEL1L, ACVR2A, DLG2, BLTP3A, SS18L1, GALK2, EMSY, IMPG2, GPCPD1, DIP2C, ZNF655, ZNF33B, GOLM2, GRIK2, PRDM1, CREB1, CAMSAP2,
WSB2, PTEN, PTPRE, PANK3, NMT2, RAB3IL1, NAA15, BAZ2A, PODXL, XRN1, MTMR12, SRGAP2, PDIK1L, CHMP3, CALR, RBAK, TRRAP, ZKSCAN1, ADAMTS19, HOXB8, RNF103-CHMP3, SOX5, SIX2, CNOT2, CCP110,
YWHAB, KLHL3, CHD1, TTC39A, ZNF664, PAK5, CUL3, MEX3B, GRID1, APLP2, TEAD1, COPS2, KLHL5, LMTK2, TM9SF4, KPNA4, PDE10A, MTX3, GNAO1, CYLD, YWHAZ, USP8, ITGA6, CPEB4, ANKFY1,
ZFHX4, SOS1, OGT, MOGS, FAM234B, ACAN, C8orf44-SGK3, PLPP3, SGK3, STAU1, TMEM151B, RAD23B, SHC3, ARF3, JADE2, MAP1A, H3-3B, FAM120C, MTCL1, IGF2BP3, SIX4, WSCD2, TBL1X, UBE2J1, FBXO11,
ITGB8, LRRK2, ST8SIA3, SEZ6L, ERF, PLAG1, YTHDC1, DLGAP2, GDI1, RAI1, ELN, SLIT1, CHD7, AFF1, MSI1, SENP1, CCDC85A, NBEA, NCALD, GNB4, NLK, PPM1B, SAMD12, FKBP1A, LMX1A,
PPP6C, EGR1, ADM, GIGYF1, RAPGEF2, CNKSR2, TM9SF3, DMTN, INPP5A, SMCO4, ROBO2, MEGF9, PAK4, TAB3, SAMD4A, SAMTOR, TAFA2, TGFBR2, GCNT2, BCL9, CLUH, SHOC2, NAP1L5, LRRFIP1, MED12L,
SGTB, CUL4A, SLC6A2, PLPPR4, CDK8, MOSPD2, SEMA4C, EEIG1, ARHGEF37, CSRNP3, NMT1, GRK3, TTBK1, PRKG1, DDX5, CDC27, SLC25A25, ZFAND5, RNF43, ATG7, RAN, TBC1D14, LHFPL3, BPTF, RNF2,
POLA1, SLAIN2, UBL3, TBC1D2B, EPN2, PEG3, ERLIN2, GPR26, SACM1L, PHKA1, MCUR1, FAM222B, GAL3ST3, TARDBP, MAP3K3, MINK1, ADAMTS1, MBNL2, PGRMC2, LTN1, FMR1, LRP4, PROSER1, PSAP, FUZ,
LIMS1, IPO5, PNRC2, CCDC117, ATG2B, NKX3-2, PPP2R5E, PI4K2A, L1CAM, SLC9A8, EPB41L4B, SMAD2, NUFIP2, PDCD4, MAEA, MMP14, ZNF697, ZNF236, NOL4, EPB41, SOCS3, KRABD4, NUS1, AGO4, ETS1,
KCNJ10, PCGF2, RASL10B, GAPVD1, USP9X, AK3, USP13, BMF, ZBTB4, NEO1, YTHDF3, CCDC184, TRERF1, KCNK10, MAP3K9, RNF8, ARRDC3, SELENOI, LNX2, NR3C1, MBNL1, RANBP3, VGLL4, NRP1, GRIK3,
CYRIA, BICDL1, RMND5A, MCL1, SLC35F1, FRYL, TLL1, CPD, ZNF470, ATP8B2, CRIM1, PKDCC, HS2ST1, ACER3, KIAA1549, TRPM7, NMNAT2, ATF7, EML1, PICALM, SYT3, UNKL, HAND2, ZCCHC14, ZNF292,
LYPLA2, ZNF618, LAMC1, FBXO33, KPNA1, NDRG2, RGMA, ELAPOR2, ARL3, VANGL1, ONECUT2, ATXN1, KITLG, FAR1, DPP6, SPTY2D1, CEBPA, IGDCC3, STRN, NR4A3, YOD1, TAOK1, EDAR, RBM47, UNC80,
PHF2, CBX5, EYA3, TLK2, ARF6, HAPLN1, DIP2A, DCP2, PAFAH1B2, CTNND1, PURB, MYNN, HIC2, FGFR3, CREBL2, TRANK1, NEXMIF, SERTAD2, SASH1, ASIC1, OTULIN, TRIM3, FIGNL2, MARCKS, MSL2,
PAG1, MYH10, DNAL1, COL5A1, LPP, MYCBP, WDR37, MBD2, SEMA4F, NSD2, ENOX2, LUZP1, GFPT1, GABRA4, ZEB2, ENAH, MOB3B, NFIB, RIMKLB, CCDC6, SLITRK4, DCP1A, CCDC141, GLI2, RAB3GAP2,
KCMF1, MKNK2, MAPK1IP1L, NUDT21, MAP4K4, ZBTB21, DGCR2, CACNA2D2, MID2, PTGR3, MGA, BCL2, SH3GLB1, BCR, RPS6KA6, HLF, RALBP1, FRS2, RASSF2, ESR1, HIPK2, ARFGEF3, RAB8B, CTIF, RRP15,
HYCC2, LCOR, BNC2, ERG, EGR3, ERMN, DTNA, LPCAT2, KCTD10, OTUB2, QSER1, CELSR3, ANKRD50, MTPN, LIN7C, HECW2, RAB11FIP2, PPP1CB, ANK1, MEX3A, THRB, TGFBR3, RASAL2, PAN3, PHIP,
KIF1C, KDM5A, FAM216B, SHE, PHLPP2, NAA50, CXADR, KCNN3, PHC3, PTBP3, GATC, LPGAT1, TUB, SLC25A36, RIMKLA, TMEM135, TULP4, PPP1R2, ANKRD12, POU2F1, SLC7A1, SRCIN1, PGR, LRP6, SLC25A53,
TRDMT1, GXYLT1, NR2C2, SBNO1, ATP11A, TNRC6B, ZNF280B, RLIM, YIPF6, KIF1B, RTKN2, RUBCN, RNF169, CASP10, LIMCH1, NEGR1, ABL2, TMED5, SCAI, KLHL15, PIP4K2B, CNOT6L, MFAP3L, ZBTB41, PLCXD3,
ZNF81, CEP350, SP1, TMEM127, HTT, MTF1

Gene list: hsa-miR-4262
Link: http://www.targetscan.org/cgi-bin/targetscan/vert_70/targetscan.cgi?mirg=hsa-miR-4262
